# D-aminoacyl-tRNA deacylase activity

Organism: Pseudomonas aeruginosa PAO1
Source: Gene Ontology annotations
Aspect: molecular function
Evidence codes: IEA electronic annotation

Catalysis of the reaction: a D-aminoacyl-tRNA + H2O = a D-alpha-amino acid + a tRNA + H+.  Removal of a D-amino acid from a charged tRNA.

Genes annotated directly (1):
- PA5079 (D-tyrosyl-tRNA(Tyr) deacylase): enables, IEA

Identifier: GO:0051499
Parent terms: is a aminoacyl-tRNA deacylase activity
Child terms with annotated genes: D-tyrosyl-tRNA(Tyr) deacylase activity (1)
